GO term: conditioned taste aversion
Species: Drosophila melanogaster
Database: Gene Ontology annotations
Description: A conditioned aversion to a specific chemical compound as a result of that compound being coupled with a noxious stimulus.
Identifier: GO:0001661
Parent terms: is a feeding behavior; is a associative learning
Aspect: biological process
Evidence codes: IEA electronic annotation; IMP mutant phenotype

Genes annotated directly (3):
- dnc (dunce): involved in, IMP PMID:19158309; IEA
- shi (shibire): involved in, IMP PMID:19158309
- rut (rutabaga): involved in, IMP PMID:19158309
